# ethanolamine transport

Organism: Canis lupus familiaris
Source: Gene Ontology annotations
Aspect: biological process
Evidence codes: IEA electronic annotation

The directed movement of ethanolamine into, out of or within a cell, or between cells, by means of some agent such as a transporter or pore. Ethanolamine (2-aminoethanol, monoethanolamine) is an amino alcohol that occurs widely in living organisms as a constituent of certain types of phospholipids, such as phosphatidylethanolamine.

Genes annotated directly (3):
- FLVCR1 (FLVCR choline and heme transporter 1): involved in, IEA
- FLVCR2 (FLVCR heme transporter 2): involved in, IEA
- SLC44A2 (solute carrier family 44 member 2): involved in, IEA

Identifier: GO:0034229
Synonyms: 2-aminoethanol transport; monoethanolamine transport
Parent terms: is a amine transport; is a organic hydroxy compound transport
